GO term: central nervous system neuron axonogenesis
Species: Sus scrofa
Database: Gene Ontology annotations
Description: Generation of a long process from a neuron whose cell body resides in the central nervous system. The process carries efferent (outgoing) action potentials from the cell body towards target cells.
Identifier: GO:0021955
Parent terms: is a axonogenesis; part of central nervous system neuron development
Child terms with annotated genes: central nervous system projection neuron axonogenesis (9)
Aspect: biological process
Evidence codes: IBA biological aspect of ancestor; IEA electronic annotation; ISS sequence or structural similarity

Genes annotated directly (4):
- ARHGAP35 (Rho GTPase activating protein 35): involved in, IEA
- B4GALT6 (beta-1,4-galactosyltransferase 6): involved in, IEA
- SPAST (spastin): involved in, IBA
- B4GALT5 (beta-1,4-galactosyltransferase 5): involved in, ISS; IEA

Further genes annotated to more specific terms (9):
NFIB, EPHA4, KIFBP, PAFAH1B1, SPTBN4, DRAXIN, SZT2, SLIT2, C5H12orf57
